Structure: RIH
Species: Caenorhabditis elegans
Database: Alliance of Genome Resources curated wild-type expression
Description: Neuron class of one ring interneuron.
Identifier: WBbt:0003928
Parent terms: is a interneuron; is a head neuron; is a serotonergic neuron; is a nerve ring neuron; is a embryonic cell; part of ventral ganglion (ant)

Genes expressed here (42):
- acc-2 (Acetylcholine-gated chloride channel subunit acc-2): (Nematoda Life Stage, in situ reporter) PMID:26705699
- ace-2 (Carboxylic ester hydrolase): (Nematoda Life Stage, in situ reporter) PMID:26705699
- ace-3 (Carboxylic ester hydrolase): (Nematoda Life Stage, in situ reporter) PMID:26705699
- ace-4 (Carboxylic ester hydrolase): (Nematoda Life Stage, in situ reporter) PMID:26705699
- bas-1 (Aromatic-L-amino-acid decarboxylase): (Nematoda Life Stage, in situ reporter) PMID:15287963
- C34F6.10 (Fibronectin type-III domain-containing protein): (adult Ce, in situ reporter) PMID:20226563; (fully-elongated embryo Ce, in situ reporter) PMID:20226563; 1 more
- cat-1 (Major facilitator superfamily (MFS) profile domain-containing protein): (Nematoda Life Stage, immunohistochemistry) PMID:9870940
- ceh-100 (Homeobox domain-containing protein): (L4 larva Ce, expression assay) PMID:32814896
- ceh-18 (Homeobox protein ceh-18;POU domain protein): (L4 larva Ce, in situ reporter) PMID:32814896
- ceh-21 (Homeobox protein ceh-21): (L4 larva Ce, in situ reporter) PMID:32814896
- ceh-30 (Homeobox protein ceh-30): (L4 larva Ce, in situ reporter) PMID:32814896
- ceh-38 (Homeobox protein ceh-38;One cut domain family member): (L4 larva Ce, in situ reporter) PMID:32814896
- ceh-39 (Homeobox protein ceh-39): (L4 larva Ce, in situ reporter) PMID:32814896
- ceh-41 (Homeobox domain-containing protein): (L4 larva Ce, in situ reporter) PMID:32814896
- ceh-44 (Homeobox protein cut-like ceh-44): (L4 larva Ce, expression assay) PMID:32814896
- ceh-48 (One cut domain family member): (L4 larva Ce, in situ reporter) PMID:32814896
- ceh-58 (Homeobox domain-containing protein): (L4 larva Ce, expression assay) PMID:32814896
- ceh-74 (Homeobox domain-containing protein): (L4 larva Ce, in situ reporter) PMID:32814896
- ceh-82 (Homeobox domain-containing protein): (L4 larva Ce, in situ reporter) PMID:32814896
- ceh-88 (Homeobox domain-containing protein): (L4 larva Ce, in situ reporter) PMID:32814896
- ceh-89 (Homeodomain-only protein): (L4 larva Ce, expression assay) PMID:32814896
- cho-1 (High-affinity choline transporter 1): (Nematoda Life Stage, in situ reporter) PMID:26705699; (Nematoda Life Stage, in situ reporter) PMID:33378642
- dop-6 (G-protein coupled receptors family 1 profile domain-containing protein): (Nematoda Life Stage, in situ reporter) PMID:33378642; (Nematoda Life Stage, in situ reporter) PMID:27984591
- gfi-1 (ET module): (Nematoda Life Stage, in situ reporter) PMID:19360127
- glc-3 (Ig-like domain-containing protein): (Nematoda Life Stage, in situ reporter) PMID:33378642
- gpa-13 (Guanine nucleotide-binding protein alpha-13 subunit): (Nematoda Life Stage, in situ reporter) PMID:33378642
- hst-3.1 (Sulfotransferase domain-containing protein): (Nematoda Life Stage, in situ reporter) PMID:23451335
- irx-1 (Putative iroquois-class homeodomain protein irx-1): (L4 larva Ce, in situ reporter) PMID:32814896
- mod-5 (Transporter): (Nematoda Life Stage, in situ reporter) PMID:21677178
- nep-1 (Neprilysin-1): (Nematoda Life Stage, in situ reporter) PMID:16081104
- nhr-67 (Nuclear hormone receptor family member nhr-67): (Nematoda Life Stage, in situ reporter) PMID:19641012
- nsy-7 (Transcription factor nsy-7): (L4 larva Ce, in situ reporter) PMID:32814896
- slt-1 (Slit homolog 1 protein): (Nematoda Life Stage, in situ reporter) PMID:11604136
- sox-2 (HMG box domain-containing protein;Transcription factor sox-2): (Nematoda Life Stage, RNA in situ) PMID:26153233
- srm-5 (Serpentine Receptor, class M): (Nematoda Life Stage, in situ reporter) PMID:29293491
- srn-1 (G protein-coupled receptor): (Nematoda Life Stage, in situ reporter) PMID:29293491
- tph-1 (Biopterin-dependent aromatic amino acid hydroxylase family profile domain-containing protein): (Nematoda Life Stage, in situ reporter) PMID:10676966; (Nematoda Life Stage, in situ reporter) PMID:33378642
- unc-17 (Vesicular acetylcholine transporter unc-17): (Nematoda Life Stage, in situ reporter) PMID:26705699; (Nematoda Life Stage, in situ reporter) PMID:33378642
- unc-30 (Homeobox domain-containing protein;Homeobox protein unc-30): (Nematoda Life Stage, in situ reporter) PMID:26705699; (Nematoda Life Stage, immunohistochemistry) PMID:7997265
- unc-5 (Netrin receptor unc-5): (Nematoda Life Stage, in situ reporter) PMID:10631179
- unc-86 (Transcription factor unc-86): (L4 larva Ce, expression assay) PMID:32814896; (Nematoda Life Stage, immunohistochemistry) PMID:2257628; 2 more
- zag-1 (Zinc finger E-box-binding homeobox protein zag-1): (L4 larva Ce, in situ reporter) PMID:32814896
